Organism: Homo sapiens
Source: TFLink, small-scale evidence

Targets (24):
- BAX (BCL2 associated X, apoptosis regulator): chromatin immunoprecipitation assay, inferred by curator [GTRD, ReMap, TRRUST]; PMID 22105368, 29087512, 29126285, 27924024
- BCL2 (BCL2 apoptosis regulator): chromatin immunoprecipitation assay, inferred by curator [GTRD, ReMap, TRRUST]; PMID 22105368, 29087512, 29126285, 27924024
- BLK (BLK proto-oncogene, Src family tyrosine kinase): chromatin immunoprecipitation assay, inferred by curator [GTRD, ReMap, TRRUST]; PMID 18697940, 29087512, 29126285, 27924024
- CCND1 (cyclin D1): chromatin immunoprecipitation assay, inferred by curator [GTRD, ReMap, TRRUST]; PMID 22105368, 29087512, 29126285, 27924024
- CD19 (CD19 molecule): chromatin immunoprecipitation assay, inferred by curator [GTRD, ReMap, TRRUST]; PMID 29126285, 15163413, 20208555, 10666449, 27924024, 12907641 and 1 more
- CD79A (CD79a molecule): chromatin immunoprecipitation assay, inferred by curator [GTRD, ReMap, TRRUST]; PMID 9545244, 29087512, 29126285, 27924024
- CDKN1A (cyclin dependent kinase inhibitor 1A): chromatin immunoprecipitation assay, inferred by curator [GTRD, ReMap, TRRUST]; PMID 22105368, 29087512, 29126285, 27924024
- CDKN1B (cyclin dependent kinase inhibitor 1B): chromatin immunoprecipitation assay, inferred by curator [GTRD, IntAct_via_DoRothEA, ReMap]; PMID 24234451, 29126285, 27924024, 24735925
- FCER2 (Fc epsilon receptor II): chromatin immunoprecipitation assay, inferred by curator [GTRD, ReMap, TRRUST]; PMID 29087512, 29126285, 27924024, 12731041
- FHL2 (four and a half LIM domains 2): chromatin immunoprecipitation assay, inferred by curator [GTRD, TRRUST]; PMID 21540083, 29087512, 27924024
- KCNH8 (potassium voltage-gated channel subfamily H member 8): chromatin immunoprecipitation assay, inferred by curator [ReMap, TRED]; PMID 29126285, 17202159
- LEF1 (lymphoid enhancer binding factor 1): chromatin immunoprecipitation assay, inferred by curator [GTRD, TRRUST]; PMID 9545244, 29087512, 27924024
- MET (MET proto-oncogene, receptor tyrosine kinase): chromatin immunoprecipitation assay, inferred by curator [GTRD, ReMap, TRRUST]; PMID 29126285, 19139719, 27924024, 29087512, 24628993
- MMP1 (matrix metallopeptidase 1): inferred by curator [TRRUST]; PMID 22105368, 29087512
- MYCN (MYCN proto-oncogene, bHLH transcription factor): inferred by curator [TRRUST]; PMID 9545244, 29087512
- PRDM1 (PR/SET domain 1): chromatin immunoprecipitation assay, electrophoretic mobility shift assay, inferred by curator [GTRD, HTRI, ReMap, TRRUST]; PMID 29126285, 17682124, 22593617, 27924024, 29087512, 22900683
- PRKCE (protein kinase C epsilon): chromatin immunoprecipitation assay, inferred by curator [GTRD, ReMap, TRRUST]; PMID 27924024, 29087512, 29126285, 9190940
- RAG2 (recombination activating 2): inferred by curator [TRRUST]; PMID 12044781, 11094072, 29087512
- RB1 (RB transcriptional corepressor 1): chromatin immunoprecipitation assay, inferred by curator [GTRD, ReMap, TRRUST]; PMID 29087512, 10197586, 29126285, 27924024
- SLTM (SAFB like transcription modulator): chromatin immunoprecipitation assay, inferred by curator [GTRD, ReMap, TRRUST]; PMID 29126285, 19139719, 27924024, 29087512, 24628993
- TERT (telomerase reverse transcriptase): chromatin immunoprecipitation assay, inferred by curator [ReMap, TRRUST]; PMID 29087512, 29126285, 19806612
- TIMP1 (TIMP metallopeptidase inhibitor 1): chromatin immunoprecipitation assay, inferred by curator [GTRD, ReMap, TRRUST]; PMID 22105368, 29087512, 29126285, 27924024
- TP53 (tumor protein p53): chromatin immunoprecipitation assay, inferred by curator [FANTOM4_via_DoRothEA, GTRD, ReMap, TRRUST]; PMID 8521821, 29126285, 22105368, 20211142, 27924024, 21319196 and 1 more
- XBP1 (X-box binding protein 1): chromatin immunoprecipitation assay, electrophoretic mobility shift assay, inferred by curator [GTRD, HTRI, ReMap, TRRUST]; PMID 29126285, 27924024, 8627152, 29087512, 22900683

Transcription factor: PAX5 (paired box 5)
